Organism: Homo sapiens
Source: ChEA3 tissue library, innate immunity
Content: genes co-expressed with the factor in samples of this tissue

Co-expressed genes (300):
FHOD3 APCDD1 MASP1 NR2F2 LTBP1 NFASC TSPAN5 NFIX RBFOX2 NFATC4 RGMB FIBIN FAT4 PARD3B PPP1R3C PTPRG GRIA3 TEAD1 ROBO2 CACNA2D1 DDAH1 CNTN2 CNTN3 PFN2 SLC16A2
FLRT3 EGFR SERTAD4 SOX11 MID1 SEPTIN11 AUTS2 KIAA1549L SOX9 ADGRB3 NEUROG2 PPFIA2 THSD7A PTPN21 ROBO1 TENM2 NFIA TAGLN3 DZIP1 SLC35F1 MAP6 POU3F4 POU3F2 MAB21L1 PRSS12
TFAP2B SGCB SEMA6A MAGI1 FGF11 NMNAT2 ZIC1 DACH1 DCX RUNX1T1 PCGF2 TRIM2 WNT7A MEGF8 CSRNP3 PTPN13 ARHGEF25 MN1 FAM171A1 RCOR2 ZFYVE9 CASK TCAF1 MEX3A CACHD1
SOX4 GRIA4 CNTN1 FNBP1L YAP1 ELAVL2 CAP2 PCDHB2 BNIP3 CTNND2 KIF21A NCAN ZIC3 NHLH1 PCDH10 SV2A LHFPL6 EBF2 TMEFF1 LAMA4 NCKAP1 PHF21B FGFR1 PGAP4 NYAP1
SGCE OLFML2A PNMA8A PNMA2 VGLL3 KCNQ2 IRX2 PTPRF ADGRL2 ZNF608 POU4F1 ZFTA PDZRN3 PCDHGB7 TMEM178B GPM6B NFIB CLIP3 NDRG4 RCN1 SEPTIN3 MYH10 SPTBN1 EFNB2 UNC5D
NTM DBN1 RELN SCHIP1 MTCL1 SYT11 LMX1B LRIG1 TMEM132C COL12A1 NREP EBF3 MAPK10 VANGL2 NEUROD6 USP22 SNCAIP PAK3 PTPRD MAP2 MPDZ TUBB2B ZNF521 ST8SIA2 POU3F3
SOBP ASXL3 MEGF10 DLG3 FKBP9 PCDH18 DCC CDH2 KALRN RP3-403A15.5 NRXN1 NEO1 ZNF536 LRRC4C FEZ1 ABI2 WNT3 DPYSL5 DCLK2 PLPPR4 AGAP1 NOVA2 CLSTN1 NUDT11 NKAIN1
MMP15 DPYSL4 TMEM35A PYGO1 RAB3C CASTOR3P MCF2L PAM NOVA1 SHC3 KLHDC8A MORN4 MBOAT2 PAX3 PGAP1 TUB ADGRL3 RFX3 ADCY1 TTC3 GPR161 ZNF711 PRICKLE2 EHBP1 ZEB1
BOC RCN2 ZNF532 MYEF2 SNPH DPP10 ST8SIA1 RND2 EFNB3 SOX1 CXADR DPYSL3 MPP2 LRRC7 MAP9 NHLH2 TMEM47 GPC2 PTN KIF3C CD24 GRIK5 NOS1AP KIF5A SNAP91
CRMP1 CASD1 RP11-382A20.3 TENM3 PCDHGB4 GOLGA2P10 ANK2 AFDN CRISPLD1 LRCH2 GRIA1 PIK3R3 SIX2 GNG2 GLI3 PRR36 NRG3 ZIC4 GRIA2 NOL4 MAP1B CLVS2 SCN3A HEY1 PHYHIPL
FSTL5 EPB41L4B LRP4 PPP1R9A PCDHGB6 CHL1 AKAP6 NSG2 FAT3 DACT1 UBE2QL1 ARFGEF3 MAGI3 FZD3 LRRN1 FMN2 KIF3A TOX3 DLG5 KCNA2 ARHGAP35 CRB2 IGSF3 DIRAS3 CPLX2
IRX1 SCRN1 ENAH CDK5R1 RAB6B KIAA1549 ARHGAP21 NUDT3 PIP4K2B SLAIN1 PLP1 COL4A5 RBFOX1 GNAI1 RFX4 NBEA CNN3 C11orf87 ETV1 PCDHB10 KIAA0408 IRS1 DIRAS1 IFT140 AFAP1

Transcription factor: SP5 (Sp5 transcription factor)
